Organism: Homo sapiens
Source: Enrichr library Jensen COMPARTMENTS
Set type: proteins located in a subcellular compartment
Resource: http://compartments.jensenlab.org/

Genes (121):
ACTN1, ADGRE5, AKAP9, AKT1S1, ANPEP, AP2B1, ATOH1, B4GALNT1, CALCOCO2, CALM1, CALM2, CALM3, CDH1, CDH17, CDH23, CFTR, CLDN11, CLIC5, COCH, COX5A, DAB2, DDX39A, DIAPH1, DLG1, DNM3,
DOCK7, DPP4, EIF6, ELF3, ESPN, EZR, FAM107A, FAP, FLNA, FSCN1, FSCN3, FZD2, GABARAPL2, GH2, GIPC1, GIPC2, GIPC3, GOLGA2, GOLM1, HES5, HINT1, HIP1R, HSA-MIR-143-3P, HSA-MIR-145-5P, HTT,
KIF1B, LDLR, LGALS8, LMTK2, LRP2, MAP1LC3A, MAP1LC3B, MAP1LC3C, MKLN1, MLPH, MYH14, MYO15A, MYO18B, MYO1A, MYO1B, MYO1C, MYO1D, MYO1E, MYO1F, MYO3A, MYO5A, MYO6, MYO7A, MYO9B, NHERF1,
NLRP2, NRP1, OPTN, OTOF, PAK3, PDLIM2, PKN1, PLCD3, POU4F3, PTPRQ, PTPRR, RAB12, RAB25, RAB33B, RAB5A, RAB8A, RGS19, RILPL2, SCNN1B, SEMA3C, SEMA4C, SLC12A1, SLC12A3, SLC2A1, SLC9A3,
SP3, STX7, TAGLN3, TAX1BP1, TBC1D17, TBC1D25, TBK1, TF, TFRC, TMEM237, TOLLIP, TOM1, TPRN, TRIP6, UBD, UBE3B, VANGL2, VEZT, VTI1A, WDTC1, XK

Set: Myosin VI complex
